Gene set: Small Cell Lung Carcinoma
Species: Homo sapiens
Database: Harmonizome dataset CTD Gene-Disease Associations
Description: An anaplastic, highly malignant, and usually bronchogenic carcinoma composed of small ovoid cells with scanty neoplasm. It is characterized by a dominant, deeply basophilic nucleus, and absent or indistinct nucleoli. (From Stedman, 25th ed; Holland et al., Cancer Medicine, 3d ed, p1286-7). A highly aggressive subtype of lung carcinoma characterized by the presence of malignant small cells and necrosis. Metastatic disease is usually present at the time of diagnosis.|A highly aggressive subtype of lung carcinoma characterized by the presence of malignant small cells and necrosis. Metastatic disease is usually present at the time of diagnosis. (NCI05) (Experimental Factor Ontology, EFO_0000702)
Link: http://ctdbase.org/detail.go?type=disease&acc=MESH:D055752
Set type: disease
Association: gene-disease associations by manual literature curation
Measurement: association by literature curation

Genes (109):
EGFR, ZDBF2, TP53, GRM8, SLIT2, GRIK3, MYCL, LYRM9, COL22A1, KIT, ELAVL2, RASSF8, AVP, CNTNAP2, COL4A2, NDRG1, SOX2, KMT2A, EP300, KHSRP, FGFR1, PLSCR4, PTEN, RUNX1T1, CKB,
CDYL, EPHA7, CSF3, SATB2, BCLAF1, CREBBP, ADCY1, DIP2C, KIF21A, RIMS2, TMEM132D, RB1, FAS, BCL2, CASP8, TOP2A, MGMT, BIRC2, BCL2L1, BAX, ABCB1, MCL1, ABCG2, CASP3, TNFRSF10B,
CASP9, TFAP2A, H2AX, FASLG, BRCA1, ERBB2, ATF3, MPO, TYMP, BIRC5, FAM171A1, CDKN1A, MDM2, RGS1, VCAM1, F3, CCNG2, BID, CCNA2, RAMP1, VEGFA, RBM17, UBE2C, PARP1, BUB3,
ABCC1, BIRC3, DDIT3, CAT, SRI, FGF2, CXCL8, XIAP, CFLAR, RRM2, IL6, TXNIP, CCNB1, GPX3, SKP2, SGK1, SOD2, PCNA, LTF, ID2, RUNX3, E2F3, BCL2L12, MAPK14, ERBB4,
IL1B, PRKCD, PDE4B, CASP1, BECN1, TYMS, CDK1, NRP1, DPYD
